Organism: Gallus gallus
Source: Gene Ontology annotations
Aspect: biological process
Evidence codes: IBA biological aspect of ancestor; IEA electronic annotation

Genes annotated directly (1):
- LIF: involved in, IBA; IEA

Genes annotated directly: involved in, IEA (5):
- JAK1 (Janus kinase 1)
- IL6ST (interleukin 6 signal transducer)
- STAT3 (signal transducer and activator of transcription 3)
- JAK2 (Janus kinase 2)
- LIFR (LIF receptor subunit alpha)

GO term: leukemia inhibitory factor signaling pathway
The series of molecular signals initiated by the binding of a leukemia inhibitory factor to its receptor on the surface of a target cell, and ending with the regulation of a downstream cellular process, e.g. transcription.
Identifier: GO:0048861
Synonyms: leukemia inhibitory factor signalling pathway
Parent terms: is a enzyme-linked receptor protein signaling pathway
